Factor: RBBP5 (RB binding protein 5, histone lysine methyltransferase complex subunit)
Organism: Homo sapiens
Source: ChIP-Atlas target genes
Method: ChIP-seq peaks within 1 kb of the transcription start site, averaged over public experiments; at most 1,000 genes are listed

Genes ranked by mean peak score (1000):
PPP1R21 MRPS15 PPEF1 B4GAT1 DPP8 LTA4H DMAP1 SPTLC1 XRN1 RAB11A DZIP3 CIP2A LUC7L2 FMC1-LUC7L2 FMC1 HEMK2 FAM227B DTWD1 MRPL44 LCLAT1 AGL DNAJC11 PSTK POLR2J3 MTRNR2L2
POLR1B EFR3A TSN UBE2V2 POLG MTRNR2L8 KIDINS220 LRRFIP2 CFAP418 ERAP1 PSMG4 SLC35A3 PEX3 ADAT2 CMTR1 MRPS28 ADPRS NUP214 STX18 LSM6 NOM1 MCRS1 COQ3 ASCC3 SRSF11
LRRC40 THOC1 NCOA7 IPO11 EXOC2 LTN1 MRPL21 IGHMBP2 NDUFS3 KBTBD4 SPATA33 STX17 BUD13 RPL32 WDR48 SCN11A TSNAXIP1 RANBP10 EXOC1 TATDN3 NSL1 RAD54L2 ZNF136 CACTIN HIKESHI
SLC35B1 SNAPIN NKIRAS1 AURKAIP1 SSBP1 STAT1 TRIAP1 RPL5 ZNF212 TMEM167B OGFR MRPS30 EIF4G3 ASPSCR1 ZBTB17 GFM1 GCFC2 EXOSC9 SPCS3 RPL15 PSMD3 ADAR VPS52 RPS18 UBN2
TOP3B RNF141 TARDBP COMMD1 CCT4 GHITM EXOC6 SF3B5 TRDMT1 PRMT3 RPL37 GTF3C4 DDX31 LARS2 SLC27A4 ZNF507 EXOSC10 RPL38 KNL1 MKLN1 PMPCB DNAJB12 DPP9 INTS12 GSTCD
SUGCT MPLKIP NUF2 SEC31A NIPA2 LAMTOR5 YBEY MCM3AP SUPV3L1 RBM43 TSLIG2 WHR1 DXO CCNC NDUFC2-KCTD14 NDUFC2 AGK ANAPC1 RWDD1 RBM28 SNRPF DCAF10 DR1 ZCCHC10 PSMD6
ZNF396 SLX9 DDX1 TSEN15 ZNG1E CHEK1 NBN FBXO21 ADAM17 TACO1 POLE3 C9orf43 COG2 CASP7 ADPGK KPNA6 ANKRD17 UBLCP1 POLR1F MTHFD2L ARL8B MRPS10 RPS8 MED23 EFTUD2
DNAAF19 RNPS1 CENPW MON2 MAGOHB PITHD1 RTTN RPS3 LSM8 ZNG1C RPL37A FEM1A POLR2J NELFA FBXW2 IMMP1L ELP4 CUL5 RBCK1 TMEM68 TGS1 MRM3 GLOD4 DUS2 DDX28
DCP1A TRMT5 SLC38A6 SMN2 SMN1 RPRD1A SREK1IP1 CWC27 TSLIG3B C6orf89 ZNF770 TAP2 RPS7 FAM133B DCT PNPT1 TMEM41A CCT7 ZC3HC1 TRMT61B USP14 NMT1 DCAKD BCL2L1 RAB21
USP30 AP5S1 IFIT5 ZC3H15 SAR1B GTF2B MRPL39 HECTD2 TRAPPC8 DYNLT2 ERMARD PINX1 NDUFS7 ZNF786 RPL9 LIAS TAF1C SLC24A1 INTS14 ATP5MG RINT1 UHMK1 KLHL18 KIF9 UBXN2B
COA1 USP18 LSM2 DCTN4 NOL7 WDHD1 SOCS4 RBSN SFSWAP SNX2 RBBP5 ZNG1F PFKM MED30 STX16 MTPN LUZP6 CDK5RAP1 ZNF266 RPL6 ETAA1 MRPS7 GGA3 PARP9 DTX3L
GINS3 ATR UBR4 RNF220 CCDC59 GTF2H2C OTUD7B SPHK2 RPL18 TOMM22 SDE2 HEXD LRP12 PRADC1 SUCLA2 NBPF1 ERCC6L2 TIMM22 MORN2 DHX57 CTDP1 NMNAT1 LZIC LRPPRC PIGBOS1
PIGB HCFC2 GLT8D2 AGO3 CTR9 MYL12B NUP42 COA6 TAS1R1 NOL9 MRPS9 TYW3 MFAP3 FAM114A2 CRYZ GTF2H2C_2 RPS15A MRPL4 TAF3 RPL7A MED22 THAP9 CDK11B ZDHHC6 VTI1A
SEPSECS RPL10A PARPBP NUP37 KDM1A AGPS PEX14 MED15 AP1G1 WDR47 DDX39B TMEM260 THADA NSA2 GFM2 CNOT10 SCARB2 FAM47E TMEM242 HBS1L ZNF721 PIGG CDK11A MRPS35 MTX2
MTMR2 PKN2 VCPKMT MRE11 ANKRD49 SENP5 RPL11 SLC31A1 FKBP15 SPATA17 SETD1A GPATCH2 METTL26 FAM228B NEK1 FAF1 VAPA TM7SF3 IFT56 PPP1R12B ADAMTS6 PPIL2 SF3B6 TOMM20 TTC5
ANAPC10 ABCE1 RANGAP1 RPL27 TMEM168 RFXANK BORCS8 NDUFAF6 CCNT2 CWC22 RAD18 YIPF2 WDR41 TIMM29 C12orf43 THUMPD1 POMZP3 ACBD6 SACM1L NUP54 HPS5 GTF2H1 TRIM25 PCGF5 COMMD2
IL15RA RPS2 COPS7B TMEM222 ZNF614 SREK1 RTN4IP1 RPS15 QRSL1 TTC17 PPIL1 ZDHHC17 MAPKAPK5 SLC25A16 MRPL42 PRCC GBE1 UFD1 MANBAL CDC45 SSU72 PPP2R3B LEO1 SLC7A6OS PRMT7
CD274 TOR1AIP1 GNAI3 GOSR2 DIS3L2 DHX16 ACBD3 NUP205 XXYLT1 PSMD14 ALG9 THOC3 HACE1 LANCL2 RPS14 ROMO1 NFS1 VAMP4 SUCLG1 ANXA4 AAK1 GARS1 RAF1 LYRM2 PET117
KAT14 PRRC2C RBM33 ZMPSTE24 NOL10 LIG4 ABHD13 DHX40 DERL1 COX19 TAF2 NUDT9 GCA STMP1 PAAF1 COA4 RPL12 LRSAM1 UQCRC1 FH EPRS1 RMND1 DCPH1 KLHL20 NACA
ZBTB37 METTL2B CCDC86 SNRNP35 ZNF317 C17orf75 IFIH1 EEF2 MED16 LTO1 ZC3HAV1 RPL24 RANBP2 EXO1 PDCD2 CDC42SE2 DOHH POLR2J2 LYPLAL1 RPS3A ZFP91 BRAF RLF TRUB2 COQ4
CD2AP DCP1B PUS10 PEX13 ZSCAN25 HSPA9 ZNF621 UBE2L3 ANKRD13C CAAP1 EDC4 NUP133 GUF1 EFCAB14 CCDC90B USPL1 HMGB1 COX18 YARS1 S100PBP CYP4V2 PAXBP1 ATXN7L2 AKIRIN2 SARS2
MRPS12 GNA13 MTO1 SLC30A5 BOD1L1 NUB1 ATG4C OSBPL8 U2SURP DDX19A WDR37 RPL35 ARPC5L UBOX5 MIA3 FASTKD5 NCKIPSD YWHAE ERCC3 CNIH1 ZSCAN22 TRAF6 RAG1 HEPACAM2 TBC1D32
MAPK1 GTF2H2 BRPF1 RPL36 SEC13 REXO1 RPTOR TMEM39B CEP135 THUMPD2 CDC50A SRP9 SRSF10 CNOT4 EIF3M CCT8 RPS24 RSRC1 RPL8 ITGB3BP EFCAB7 PSMB2 PDCD6IP FAM204A EIF2D
LZTR1 C2CD5 VCPIP1 TCERG1 C8orf44-SGK3 ST3GAL3 GLO1 UBXN1 C18orf21 SSNA1 ANAPC2 MPZL3 DDX60L TMED7-TICAM2 TMED7 NME1-NME2 NME1 BORCS7 XPR1 NIP7 FAM111A COG8 CCDC138 BCAP29 SLF1
KIAA0825 LYRM4 FARS2 C22orf39 RFC1 NECAP2 EIF3E ZSCAN5A SF3B1 MRPS31 MMS22L MAP3K4 EXOSC3 ELMOD2 TAMM41 SNRPB MKRN2 CHCHD3 RIF1 PSMG2 CEP76 SMYD5 IPO9 CSTF2T ZSCAN26
PGS1 PARP14 PSMA1 MSANTD2 DUS4L-BCAP29 DUS4L COG5 CEP350 PYURF PIGY HERC3 LRRC57 HAUS2 KATNA1 VPS13D SEC11A ANKRD40 FRG1 COPS8 METTL9 ZCCHC7 NOL12 ZC3H7B EPC2 TAF9
RAD17 AK6 ZNF391 GABPB2 FAM149B1 ECD HPF1 AHCTF1 EIF1AD BANF1 BCAR3 ZMYM1 TM2D1 BNIP2 C2orf69 GPAM TBL3 KLHL7 RNF169 ATP5F1A FIP1L1 TMEM106B VAMP3 TFPT PRPF31
JAGN1 PELP1 STAM2 BLOC1S4 ALG14 ZFPL1 CDCA5 CCDC34 CRBN RRP1B HSF2BP ANKRD42 RGP1 PIGK GBA2 AP5Z1 ATXN1L RPS10-NUDT3 RPS10 PRKACB ZBTB40 SART1 CRTC1 RPL29 VWA8
MRPL27 ERLEC1 EME1 ASB3 IFT70B RNASEH1 LSG1 CLPB ERMAP ZNFX1 ZNF326 PSMA2 MRPL32 RABIF AFTPH ZNF414 TMEM33 THAP6 ZHX1-C8orf76 ZHX1 SHQ1 SIKE1 STAMBP THAP4 ATG4B
KTI12 COG3 CLN5 MAP3K7 INVS ERP44 TMX1 SNX13 HP1BP3 PRDX3 PRMT5 SCRN3 RPS6 CIRSR TXNDC9 BRAP ACAD10 RCE1 WDR70 ICE2 RPF1 POLR2M USP10 DSTYK SERP1
EIF2A ATG16L1 ZNF335 TMEM230 MTF2 PSME1 POC5 PABIR1 ADCK1 PTPN11 AHI1 UBE3A USP33 NSFL1C ZNF184 OCIAD1 AQR ECSIT ABRAXAS2 RPL13 RPS6KB2 TRIT1 PSMD7 FAM91A1 REXO4
YAE1 RPL34 MRPS23 DIABLO CPSF6 KDM4D CWC15 SNRPE ZNF24 VIRMA SF3B4 IMP3 SENP8 RTEL1 MYO9A CNOT2 MRPL48 DEPDC1B ZFP69 CFAP298-TCP10L CFAP298 NDUFV2 TMEM131 RP9 MTRF1
ACAP2 INTS9 HMBOX1 NDUFAF1 EML4 NCBP2AS2 NCBP2 ZCRB1 PPHLN1 PUM1 POLR3F MEAF6 DZANK1 XPA MAGOH MRPL40 HIRA TRIP4 VRK1 HSBP1 UNC50 DFFA COA5 RBM34 NEK9
INKA2 DDX20 NOAZFP TSFM NEDD1 MMGT1 EIF5B TM2D3 EREG CAPZA2 INO80 ECHDC1 SLC71A1 MLST8 NDUFA5 PPIL4 RPL31 PRPF38B NCOA1 DRAM2 CEPT1 SEC61B MAPKAP1 ALG2 ZNF138
MMADHC AHCYL2 MOV10 DDX46 COA8 BAG5 INO80C ZNF473 VRK3 MRPS14 HPS3 STXBP4 NDFIP1 COX11 NR1D2 C1orf53 ZC3H18 URB2 TAF5L MTRR FASTKD3 FEM1B CCDC97 CUTC COX15
USP20 C9orf78 AASDH ANKFY1 GAN ERI1 CYREN RPP40 RICTOR ZNF189 MRPL50 OAZ3 MRPL9 KAT8 GTF2H3 EIF2B1 KLHL12 MKRN1 LIN7C HIBADH YIPF4 SENP1 PPP1R8 VTA1 NMBR
MFN2 VDAC2 UBQLN1 TRMT44 ACOX3 CKAP5 CAPN7 GET1 SSB EIF3D DCUN1D5 RBM18 MTIF2 MRRF MED9 LUC7L3 XPO5 VPS50 POLH NUDCD3 FBXL18 DYNC2I1 NDFIP2 C5AR2 TRAPPC4
RPS25 WDR27 C6orf120 DBR1 MFN1 ATG5 MRPS5 ZNG1B AUH TMEM128 RANBP6 KRR1 MRPS24 TMEM259 NUFIP1 GPALPP1 THAP1 LRRC37A3 CDC73 TTI1 TRNT1 RPRD1B SLC30A9 DRC9 CDK19
NUP85 RIGI CWC25 ZFP1 LTV1 GTPBP10 TBC1D14 SDHAF3 ZCWPW2 AZI2 NUDT3 CENPF ATP13A1 SESN1 KDM7A SLC35D4 RACK1 NVL NELFCD ABCD3 TMCO1 SLC35F5 DTX2 TRPC4AP FRS2
OPA3 MTMR3 SUV39H2 IQCH AAGAB MIER1 CUL2 UGGT1 NUP107 UCKL1 ZSCAN9 MPHOSPH10 MCEE SCAMP1 STAM COMMD8 GPANK1 CSNK2B UTP23 MCM6 PSMD5 NOL8 DEPDC1 CENPP ARIH2
